Compound: GSK3368715
Species: Homo sapiens
Database: Probes & Drugs

Targets (5):
- PRMT1 (protein arginine methyltransferase 1): biochemical pActivity 8.51
- PRMT6 (protein arginine methyltransferase 6): biochemical pActivity 8.62
- CARM1 (coactivator associated arginine methyltransferase 1): biochemical pActivity 7.72; cellular pActivity 8.77
- PRMT3 (protein arginine methyltransferase 3): biochemical pActivity 8.77
- PRMT8 (protein arginine methyltransferase 8): biochemical pActivity 8.7
